Organism: Homo sapiens
Source: Harmonizome
curated annotations of genes with biological processes

glomerular parietal epithelial cell development: FOXJ1
  The process whose specific outcome is the progression of a glomerular parietal epithelial cell over time, from its formation to the mature structure. Glomerular parietal epithelial cells are specialized epithelial cells that form tight junctions as a barrier to protein transport. (Gene Ontology, GO_0072016)
Peyer's patch development: RET
  The process whose specific outcome is the progression of Peyer's patches over time, from their formation to the mature structure. Peyer's patches are typically found as nodules associated with gut epithelium with distinct internal structures including B- and T-zones for the activation of lymphocytes. (Gene Ontology, GO_0048541)
heat acclimation: HSBP1, HSBP1L1, HSPA1A, HSPA1B, HSPA6, RBBP7
  Any process that increases heat tolerance of an organism in response to high temperatures. (Gene Ontology, GO_0010286)
cranial nerve maturation: CNGB1, SLC24A4
spongiotrophoblast layer development: ASCL2
  The process in which the spongiotrophoblast layer of the placenta progresses from its formation to its mature state. (Gene Ontology, GO_0060712)
regulation of electron transfer activity: ETFBKMT, PHB2, SPHK2
positive regulation of axon regeneration: CNTF, GRN, PTN, SCARF1
  Any process that activates, maintains or increases the rate of axon regeneration. (Gene Ontology, GO_0048680)
negative regulation of hair follicle maturation: CDH3
  Any process that stops, prevents, or reduces the frequency, rate or extent of hair follicle maturation. (Gene Ontology, GO_0048817)
skeletal muscle satellite cell differentiation: MEGF10
  The process in which a relatively unspecialized cell acquires specialized features of a satellite cell. (Gene Ontology, GO_0014816)
cardiac muscle cell proliferation: BMP10, DIPK2A, NDRG4, TGFB2, TGFBR3
  The expansion of a cardiac muscle cell population by cell division. (Gene Ontology, GO_0060038)
regulation of behavioral fear response: APOE, GRP, GRPR, MEF2C, NPAS2
  Any process that modulates the frequency, rate or extent of behavioral fear response. (Gene Ontology, GO_2000822)
dUDP biosynthetic process: CMPK2, DTYMK
  The chemical reactions and pathways resulting in the formation of dUDP, deoxyuridine diphosphate (2'-deoxy-5'-uridylyl phosphate). (Gene Ontology, GO_0006227)
negative regulation of cilium movement: EPPIN, SEMG1
regulation of phosphatidylinositol dephosphorylation: MTMR1, MTMR2, MTMR3, MTMR4, MTMR9
  Any process that modulates the frequency, rate or extent of the chemical reaction involving the removal of one or more phosphate groups from a phosphatidylinositol. (Gene Ontology, GO_0060304)
regulation of epithelium regeneration: DUSP10, EPPK1
regulation of intestinal absorption: ENPP7, EPB41, HAMP
regulation of cardiocyte differentiation: EGFR
thiamine diphosphate biosynthetic process: TPK1
  The chemical reactions and pathways resulting in the formation of thiamine diphosphate, a derivative of thiamine (vitamin B1) which acts as a coenzyme in a range of processes including the Krebs cycle. (Gene Ontology, GO_0009229)
regulation of fibronectin-dependent thymocyte migration: ADAM8
  Any process that modulates the frequency, rate or extent of fibronectin-dependent thymocyte migration. (Gene Ontology, GO_2000413)
positive regulation of neuronal action potential: GBA1
UMP metabolic process: UMPS
  The chemical reactions and pathways involving UMP, uridine monophosphate. (Gene Ontology, GO_0046049)
intracellular amino acid homeostasis: GLS, KCTD7, SLC66A1, SLC38A3, TPP2
  Any process involved in the maintenance of an internal steady state of amino acid within an organism or cell. (Gene Ontology, GO_0080144)
regulation of neutrophil extravasation: ADAM8, CD99, MDK, OLFM4, RIPOR2, XG
  Any process that modulates the frequency, rate or extent of neutrophil extravasation. (Gene Ontology, GO_2000389)
regulation of neurotransmitter uptake: FLOT1, ITGB3, PRKN
  Any process that modulates the frequency, rate or extent of the directed movement of a neurotransmitter into a neuron or glial cell. (Gene Ontology, GO_0051580)
N-terminal peptidyl-glycine N-myristoylation: NMT1, NMT2
  The myristoylation of the N-terminal glycine of proteins to form the derivative N-myristoyl-glycine. (Gene Ontology, GO_0018008)
regulation of Golgi inheritance: MAP2K1, MAP2K2, MAPK1, MAPK3
  Any process that modulates the rate, frequency or extent of Golgi inheritance. Golgi inheritance is the partitioning of Golgi apparatus between daughter cells at cell division. (Gene Ontology, GO_0090170)
common-partner SMAD protein phosphorylation: BMP4, SMAD2, TGFB1
  The process of introducing a phosphate group on to a common-partner SMAD protein. A common partner SMAD protein binds to pathway-restricted SMAD proteins forming a complex that translocates to the nucleus. (Gene Ontology, GO_0007182)
glycoside metabolic process: FUCA1, FUCA2, GBA2, GBA3, GLA, NAGA
  The chemical reactions and pathways involving glycosides, compounds in which a glycosyl group is substituted into a hydroxyl, thiol or selenol group in another compound. (Gene Ontology, GO_0016137)
corneocyte desquamation: ABCA12, CDSN
regulation of neutrophil activation: CD300A, FCGR2B, GRN, PLA2G2A, PLPP6, SYK
  Any process that modulates the frequency, rate or extent of neutrophil activation. (Gene Ontology, GO_1902563)

Collection: GO Biological Process Annotations 2023
